# NONMMUG020138

Organism: Mus musculus
Source: miEAA, NPInter mature

microRNAs (7):
mmu-miR-362-5p, mmu-miR-205-5p, mmu-miR-344d-3p, mmu-miR-344e-3p, mmu-miR-410-3p, mmu-miR-329-3p, mmu-miR-340-5p
